Organism: Sus scrofa
Source: Gene Ontology annotations
Aspect: molecular function
Evidence codes: IBA biological aspect of ancestor; IEA electronic annotation

Genes annotated directly (1):
- SIRT6 (sirtuin 6): enables, IBA; IEA

GO term: histone H3K9 deacetylase activity, NAD-dependent
Catalysis of the reaction: histone H3 N6-acetyl-L-lysine (position 9) + NAD+ + H2O = histone H3 L-lysine (position 9) + 2''-O-acetyl-ADP-D-ribose + nicotinamide. This reaction transfers an acetyl group attached to a lysine residue in H3K9 to NAD, producing nicotinamide.
Identifier: GO:0046969
Synonyms: NAD-dependent H3-K9 histone deacetylase activity; NAD-dependent histone deacetylase activity (H3-K9 specific); NAD-dependent histone H3K9 deacetylase activity
Parent terms: is a histone deacetylase activity, NAD-dependent; is a histone H3K deacetylase activity
